# ZNF443 (zinc finger protein 443)

Organism: Homo sapiens
Source: ChEA3 tissue library, other lower GI
Content: genes co-expressed with the factor in samples of this tissue

Co-expressed genes (300):
TAS2R20, EFCAB7, SFPQ, THOC1, ZNF107, TIGD7, PAN3, ZNF572, RANBP6, MYSM1, BCLAF1, SNX14, AACSP1, POLI, DCAF17, ALG6, FAM76B, RBAK, CBR4, MTX3, ZDHHC17, SMARCAD1, ALG10B, TASOR, DDX6,
ZNF441, MBTD1, SLC25A36, PCMTD1, ZBTB26, SMC6, FNBP1L, TRAPPC13, GPR180, TIA1, ZNF670, AC007000.10, CHORDC1, RP3-382I10.7, INTS2, CCNJ, ZNF112, MIS12, IFT80, XPO1, TMEM123, ZBTB33, FBXO11, POT1, TTC14,
ZNF117, PTAR1, ZNF420, GTF2H2C_2, ZNF680, ZBTB1, UBA5, CHIC1, ZNF354C, ZBTB6, FGFR1OP2, SRSF10, SYNCRIP, EPM2AIP1, BMI1, AC008914.1, GTF2A1, TRAPPC6B, UBA6, PCMTD2, NUFIP2, ZBED8, CLK4, STAM2, RBM26,
SLC25A40, GPBP1, CARF, PDE6C, ZNF146, FMR1, CGGBP1, GNPDA2, CTC-493P15.2, ZNF84, PIGN, IQCB1, ZNF182, CDH12P2, CTD-2623N2.3, SPIN3, TRMT13, CBFB, FBXO3, ZNF248, WDR35, YTHDC2, ZNF770, TAS2R14, FAM199X,
MIER1, ZNF24, LONRF1, GABPA, DPY19L2P1, SOCS4, MSANTD2, IMPACT, OXR1, ZNF17, NFYB, FAR1, TUBE1, NXT2, ETAA1, RP11-192M23.1, GXYLT1, ZNF721, TRNT1, ZRANB2, RP3-468K18.6, ZNF37BP, MANEA, TLCD4-RWDD3, CPSF6,
RNF138, TRUB1, ATG4C, TVP23B, PURB, CMTR2, ZFYVE16, IPO7, IGIP, FAM13B, UBA3, TRIM33, B3GALNT1, CNOT6, GYPE, RPE, AGL, GOLT1B, RCHY1, BNIP3P17, MSL2, RCOR3, DMTF1, CH17-258A22.4, LARP4,
WDR5B, HNRNPU, PDIK1L, CEP85L, RNF146, SLC35A5, RP11-474D14.2, PHF6, DDX17, HAUS6, YAP1, CASD1, CHML, RP13-210D15.8, ELMOD2, TRIM60P18, GOLGA8J, ZFP28, ERI1, RFX3, MARCHF7, PAPOLA, ZNF180, ORMDL1, TMEM167A,
TRIM23, RP11-526D8.11, LRRC70, NEDD1, ZNF25, MFN1, APPL1, PPM1L, WDR36, ZNF510, ZNF326, ZNF709, TAF5, ZNF253, EMC2, RP11-488L18.4, ZBTB41, WDSUB1, AGPS, ZBTB11, DCUN1D4, DIMT1, STXBP3, FOXD4L5, ZNF624,
TAF1A, ZFP2, SMAD4, BBS10, SF3B1, CALM2P2, FUBP1, IPO11, SEPTIN14, ERGIC2, CCDC82, SCOC, ZNF780B, G2E3, ZNF655, ABCA11P, MAP3K2, BIRC2, HECTD2, SPCS3, C2CD5, ZNF33A, ZNRF2, ZNF300, RPRD1A,
CATSPERE, GEN1, ADAM22, AP1S2, VN1R83P, MICU2, UHMK1, KLHL9, ZMYM2, DPY19L3, G3BP1, FPGT, PRPF39, DNAJB14, LEMD3, TBC1D15, ZKSCAN1, CARNMT1, CMTM6, BNIP3P26, RP11-797H7.1, SLC68A2P, ZNF41, COPS2, RP11-724O16.1,
DHX36, TMEM106B, CERT1, TMEM168, VPS26A, ZNF781, CPNE3, DDHD2, YIPF6, CTAGE7P, FEZ2, USPL1, CRYZP1, ELOCP19, PARPBP, NUDT21, RNF139, ZNF654, MFAP3L, RBM27, AC069282.6, N4BP2L2, MIOS, MINDY3, LRRC40,
CCNC, BIVM, RBM45, ZNF736, GOPC, SIRT1, NUP54, RB1, KLHL7, TOP2B, LYSMD3, ZMYM1, RP4-800G7.3, CTD-2561J22.2, SLC35B3, DPY19L2, TAS2R6P, PRKD3, ATAD1, GPCPD1, SMIM13, ZFP1, ZNF92, NDFIP1, ZNF700
